Organism: Gallus gallus
Source: Gene Ontology annotations
Aspect: cellular component
Evidence codes: IEA electronic annotation

Genes annotated directly (1):
- SMARCA5 (SWI/SNF related, matrix associated, actin dependent regulator of chromatin, subfamily a, member 5): part of, IEA

GO term: ACF complex
An ISWI complex that contains an ATPase subunit of the ISWI family (SNF2H in mammals, Isw2 in S. cerevisiae), an ACF1 homolog, and generally no other subunits, though Xenopus is an exception with a third non-conserved subunit. ACF plays roles in regulation of RNA polymerase II transcription and in DNA replication and repair.
Identifier: GO:0016590
Synonyms: ATP-utilizing chromatin assembly and remodeling factor complex
Parent terms: is a ISWI-type complex
